GO term: lysosomal transport
Species: Xenopus tropicalis
Database: Gene Ontology annotations
Description: The directed movement of substances into, out of or within a lysosome.
Identifier: GO:0007041
Parent terms: is a vacuolar transport
Child terms with annotated genes: protein targeting to lysosome (6); endosome to lysosome transport (18); Golgi to lysosome transport (2)
Aspect: biological process
Evidence codes: IBA biological aspect of ancestor; IEA electronic annotation

Genes annotated directly (5):
- vps52 (VPS52, GARP complex subunit): involved in, IBA
- ap3d1 (adaptor related protein complex 3 subunit delta 1): acts upstream of or within, IEA
- igf2r (insulin like growth factor 2 receptor): acts upstream of or within, IEA
- vps53 (VPS53 GARP complex subunit): acts upstream of or within, IEA
- stbd1 (starch binding domain 1): acts upstream of or within, IEA | involved in, IBA

Further genes annotated to more specific terms (24):
aktip, ap4m1, chrna2, cln3, fhip1b, gnptab, lamp2, m6pr, mgrn1, mvb12a, plekhf1, plekhf2, rab32, rab38, rab7a, scarb2, snapin, snx16, sorl1, trak1, tsg101, vamp7, vcp, vps18
